Organism: Homo sapiens
Source: Harmonizome dataset GeneRIF Biological Term Annotations
Set type: biological term
Association: gene-biological term associations from literature-supported statements describing functions of genes
Measurement: association by literature curation

Genes (159):
ACVR1, ADIRF, ADORA1, ADORA2B, AEBP1, AGPAT2, AGTR1, ALMS1, BAMBI, BBS10, BBS12, BDNF, BMP4, BMP7, BSCL2, CAND1, CBR3, CCDC85B, CCNA2, CEBPA, CEBPB, CEBPD, CTNNB1, CTSD, CTSL,
CTSS, DACT1, DBI, DDT, DGAT2, DKK1, DLK1, DLK2, E2F4, EBF2, EGFR, EID1, EMD, ENHO, ENPP2, ESRRA, EZH2, EZR, FGF10, FGF21, FOXO1, FST, GATA2, GDF5, GHRL,
GIPR, H6PD, HAS2, HBEGF, HDAC3, HIF1A, HMGA2, HMOX1, HSD11B1, IKBKB, IL11, INHBA, IRS1, KDM6A, KHDRBS1, KLF15, KLF2, KLF3, KLF6, LEP, LMNA, LMO3, LPIN1, LRP1, MAF,
MAPK1, MAPK14, MAPK3, MAS1, MED1, MEN1, METRNL, MIR125A, MIR130A, MIR196A1, MIR196A2, MIR210, MIR26B, MIR30C2, MIR363, MLXIPL, MMP2, MSN, MSTN, MTCH2, NCOR1, NDN, NEGR1, NEWENTRY, NFE2L2,
NOTCH4, NR1H4, PAXIP1, PDGFA, PID1, PIK3CG, PIN1, PPARG, PRKAB1, PTGDS, PTGS2, PTK2, PTPRF, QRFP, QRFPR, RARRES2, RB1, RBL2, RBP4, RDX, REPIN1, RHOA, ROCK1, RUNX2, SERPINE1,
SFRP1, SFRP4, SKP2, SMAD6, SMG1, SREBF1, SSTR1, SSTR2, STAT5A, SULT1E1, TGFB1, THRA, THRB, TIMP1, TMBIM6, TMEM18, TNFRSF12A, TNFSF12, TNFSF13B, TRIB3, TRPM4, TRPV1, TSHR, TXN, TXNIP,
UBE2O, UCHL3, VDR, VEGFA, VGLL3, WNT5A, ZBTB7A, ZNF395, ZNF638

Gene list: adipogenesis
The process whose specific outcome is the progression of adipose tissue over time, from its formation to the mature structure. Adipose tissue is specialized tissue that is used to store fat. (Gene Ontology, GO_0060612)
